# GCIY STOMACH

Organism: Homo sapiens
Source: Enrichr library Cancer Cell Line Encyclopedia
Set type: genes highly expressed in a cancer cell line relative to other lines
Resource: https://portals.broadinstitute.org/ccle/home

Genes (133):
- CAPN12 (calpain 12)
- NPY6RP (neuropeptide Y receptor Y6, pseudogene)
- COX7B2 (cytochrome c oxidase subunit 7B2)
- ACMSD (aminocarboxymuconate semialdehyde decarboxylase)
- HLF (HLF transcription factor, PAR bZIP family member)
- NR1H4 (nuclear receptor subfamily 1 group H member 4)
- SHISA3 (shisa family member 3)
- CYS1 (cystin 1)
- UGT2A3 (UDP glucuronosyltransferase family 2 member A3)
- CRP (C-reactive protein)
- RERG (RAS like estrogen regulated growth inhibitor)
- TINAG (tubulointerstitial nephritis antigen)
- SLC2A2 (solute carrier family 2 member 2)
- EFHB (EF-hand domain family member B)
- HDDC2 (HD domain containing 2)
- PTPRD (protein tyrosine phosphatase receptor type D)
- PARD6B (par-6 family cell polarity regulator beta)
- LGALS2 (galectin 2)
- LOC100506655
- AGT (angiotensinogen)
- SERPING1 (serpin family G member 1)
- GAREM1 (GRB2 associated regulator of MAPK1 subtype 1)
- GPD1 (glycerol-3-phosphate dehydrogenase 1)
- LOC100506219
- DPPA2 (developmental pluripotency associated 2)
- GEMIN7 (gem nuclear organelle associated protein 7)
- IGSF1 (immunoglobulin superfamily member 1)
- LOC388630
- ZNF385B (zinc finger protein 385B)
- CHST9 (carbohydrate sulfotransferase 9)
- TMEM52B (transmembrane protein 52B)
- CYP2C8 (cytochrome P450 family 2 subfamily C member 8)
- LRRK2 (leucine rich repeat kinase 2)
- PTH1R (parathyroid hormone 1 receptor)
- USH1C (USH1 protein network component harmonin)
- OR51B4 (olfactory receptor family 51 subfamily B member 4)
- SLC17A1 (solute carrier family 17 member 1)
- EPCIP (exosomal polycystin 1 interacting protein)
- PKHD1 (PKHD1 ciliary IPT domain containing fibrocystin/polyductin)
- APCS (amyloid P component, serum)
- APOE (apolipoprotein E)
- KRTAP1-1 (keratin associated protein 1-1)
- FABP3 (fatty acid binding protein 3)
- LOC100422737
- SLC25A30 (solute carrier family 25 member 30)
- LOC100506941
- TDO2 (tryptophan 2,3-dioxygenase)
- MSR1 (macrophage scavenger receptor 1)
- CRCT1 (cysteine rich C-terminal 1)
- HOXA2 (homeobox A2)
- FGG (fibrinogen gamma chain)
- BICRA (BRD4 interacting chromatin remodeling complex associated protein)
- SLC17A8 (solute carrier family 17 member 8)
- CCDC160 (coiled-coil domain containing 160)
- CAPZA3 (capping actin protein of muscle Z-line subunit alpha 3)
- LOC100506489
- LOC100505985 (uncharacterized LOC100505985)
- ENAM (enamelin)
- BBOX1 (gamma-butyrobetaine hydroxylase 1)
- RGS9BP (regulator of G protein signaling 9 binding protein)
- SERPINA6 (serpin family A member 6)
- HNF4G (hepatocyte nuclear factor 4 gamma)
- CTAG2 (cancer/testis antigen 2)
- SLC2A13 (solute carrier family 2 member 13)
- AFP (alpha fetoprotein)
- CYP3A7 (cytochrome P450 family 3 subfamily A member 7)
- SLCO4C1 (solute carrier organic anion transporter family member 4C1)
- FSTL5 (follistatin like 5)
- LOC285943
- PPM1J (protein phosphatase, Mg2+/Mn2+ dependent 1J)
- ST7L (suppression of tumorigenicity 7 like)
- CCNB3 (cyclin B3)
- HBE1 (hemoglobin subunit epsilon 1)
- CYP2B6 (cytochrome P450 family 2 subfamily B member 6)
- TM4SF4 (transmembrane 4 L six family member 4)
- SGCZ (sarcoglycan zeta)
- OR51B2 (olfactory receptor family 51 subfamily B member 2)
- ACE2 (angiotensin converting enzyme 2)
- LOC100506247
- ADAMTS8 (ADAM metallopeptidase with thrombospondin type 1 motif 8)
- DCAF4L2 (DDB1 and CUL4 associated factor 4 like 2)
- CALCB (calcitonin related polypeptide beta)
- SLC5A9 (solute carrier family 5 member 9)
- WNT2B (Wnt family member 2B)
- LOC389332
- SLC17A3 (solute carrier family 17 member 3)
- C2CD4A (C2 calcium dependent domain containing 4A)
- CDR2 (cerebellar degeneration related protein 2)
- CA4 (carbonic anhydrase 4)
- LOC100506652
- VCAM1 (vascular cell adhesion molecule 1)
- CCDC152 (coiled-coil domain containing 152)
- TDRD1 (tudor domain containing 1)
- RNF217 (ring finger protein 217)
- RNF217-AS1 (RNF217 antisense RNA 1)
- GUCA1C (guanylate cyclase activator 1C)
- PDCL2 (phosducin like 2)
- ACSM3 (acyl-CoA synthetase medium chain family member 3)
- BDNF-AS (BDNF antisense RNA)
- RELN (reelin)
- COL11A1 (collagen type XI alpha 1 chain)
- ANXA13 (annexin A13)
- ANO3 (anoctamin 3)
- CDHR2 (cadherin related family member 2)
- CLCN5 (Cl-/H+ antiporter 5)
- NPFFR2 (neuropeptide FF receptor 2)
- PAH (phenylalanine hydroxylase)
- FGB (fibrinogen beta chain)
- METTL9 (methyltransferase 9, His-X-His N1(pi)-histidine)
- VXN (vexin)
- CRTAC1 (cartilage acidic protein 1)
- ZNF706 (zinc finger protein 706)
- CCDC198 (coiled-coil domain containing 198)
- RRM2B (ribonucleotide reductase regulatory TP53 inducible subunit M2B)
- TMPRSS15 (transmembrane serine protease 15)
- KCNJ16 (potassium inwardly rectifying channel subfamily J member 16)
- BPIFB4 (BPI fold containing family B member 4)
- MYL10 (myosin light chain 10)
- AZIN1 (antizyme inhibitor 1)
- CASR (calcium sensing receptor)
- AQP1 (aquaporin 1 (Colton blood group))
- OR51B5 (olfactory receptor family 51 subfamily B member 5)
- SLC3A1 (solute carrier family 3 member 1)
- S100G (S100 calcium binding protein G)
- REDIC1 (regulator of DNA class I crossover intermediates 1)
- SEMA3E (semaphorin 3E)
- TTLL6 (tubulin tyrosine ligase like 6)
- LRRC31 (leucine rich repeat containing 31)
- AGBL3 (AGBL carboxypeptidase 3)
- TRPC7 (transient receptor potential cation channel subfamily C member 7)
- CABP1 (calcium binding protein 1)
- TENM1 (teneurin transmembrane protein 1)
- SRSF12 (serine and arginine rich splicing factor 12)
